3-4 finger osseus syndactyly
Homo sapiens, Human Phenotype Ontology gene annotations

Fusion of the third (middle) and fourth (ring) finger, involving soft parts and including fusion of individual finger bones.

Identifier: HP:0006097
Synonyms: Partial or complete syndactyly 3rd-4th fingers; Webbed 3rd-4th finger; Webbed 3rd-4th fingers
Parent terms: is a Osseous finger syndactyly

Genes with this phenotype in their diseases (6):
- BHLHA9 (basic helix-loop-helix family member a9): mesoaxial synostotic syndactyly with phalangeal reduction (OMIM:609432)
- DSP (desmoplakin): Lethal acantholytic erosive disorder (ORPHA:158687, occasional)
- HOXD13 (homeobox D13): Syndactyly type 5 (ORPHA:93406, frequent)
- JUP (junction plakoglobin): Lethal acantholytic erosive disorder (ORPHA:158687, occasional)
- LEF1 (lymphoid enhancer binding factor 1): Ectodermal dysplasia 17 with or without limb malformations (OMIM:621224, 2/3)
- RERE (arginine-glutamic acid dipeptide repeats): neurodevelopmental disorder with or without anomalies of the brain, eye, or heart (OMIM:616975, 1/10)
